Organism: Homo sapiens
Source: TransmiR v3, literature

Activated microRNAs (1):
- hsa-mir-590: HEK-293T, ChIP, Luciferase reporter assay; PMID 33610681

Transcription factor: FOXI1 (forkhead box I1)
